Organism: Homo sapiens
Source: ChEA3 tissue library, prostate
Content: genes co-expressed with the factor in samples of this tissue

Co-expressed genes (300):
HGS, AXIN1, TCF3, EDC4, ATXN7L3, TP53I13, PLCB3, STRN4, REXO1, OGFR, KLC2, TRAF7, BCR, MTA1, BCL9L, SETD1A, NIBAN2, LZTS2, CAPN15, ZNF219, CEP170B, NLGN2, TEPSIN, TMEM259, FZD2,
FZR1, MAPK7, CSNK1G2, SLC75A1, LRFN4, ERF, RAVER1, ANKRD9, TBC1D10B, INF2, CDH24, POLRMT, RPS6KA4, CDAN1, DCAF15, LLGL1, DAPK3, ZFTA, POLG, CACTIN, DHX37, MED25, SPINDOC, TMEM256-PLSCR3, FAM171A2,
ZNF598, AGRN, MGAT4B, GIT1, FLII, MEX3D, FOXK2, PPP1R9B, BCAR1, E2F4, ATG2A, FBRS, BAHD1, TMEM184B, CARM1, NELFA, DVL2, ZNF205, ZNF787, RFNG, WDR81, AGPAT2, TOR4A, EML3, NELFB,
CASKIN2, SLC4A2, TEKTIP1, E4F1, FHOD1, ARHGEF18, MOGS, PPP6R1, DUS3L, MELTF, INPP5E, SLX1A, RIOX1, MED15, PPAN-P2RY11, DHX34, SBF1, MINK1, PITPNM1, ZDHHC8, MAP3K10, MUS81, ABHD17A, LSR, ZNF668,
KLF16, SEMA4B, SSH3, LZTR1, GPC1, CIC, NKX2-8, ARHGEF1, LRP10, ADM5, SCRN2, TMEM102, MMP17, LHB, MAP2K2, CH507-9B2.5, LMNB2, TELO2, PCNX3, PTBP1, PFKL, SCAF1, UNC93B1, CTDP1, UBTD1,
RCE1, CHMP1A, ZNF574, RPTOR, HIP1R, AMOTL2, DPP9, STK11, SIX5, RAB11FIP5, TOMM40, ZNF512B, DDB1, PPP1R26, WDR24, SIRT7, TSPAN4, CAMTA2, PXN, NDOR1, GLIS2, NFKB2, MAPKAPK2, RABL6, MYPOP,
CDC34, ACTG1, ADRM1, STARD3, MAP2K7, GSK3A, TNIP2, DEF8, SLC2A4RG, FMNL1, PKM, PIAS4, IRF2BP1, MEN1, ZNF687, GIPC1, TUBB3, RNF126, GNA12, ARFGAP1, TPD52L2, BRSK1, MFSD12, SACK1G, MCIDAS,
RHOT2, MISP, MSLNL, BSG, HOXA3, KCNG2, CARHSP1, ZNF629, TYK2, BAG6, RNF166, SSBP4, EPHB4, FNDC11, PPP4C, DHX30, CTNS, SIRT6, FRMD8, CHPF, SLC38A10, UPF1, CFAP410, PPP2R3B, TBL3,
AKT1, CD2BP2, NCLN, PDXK, PTDSS2, EIF6, MAFG, SLC45A4, AP2A1, LRWD1, CLCN7, RUSC2, DHX38, TMEM132A, RHOF, MAP1S, RAB35, TEAD2, PITPNM2, NOC4L, HIC2, MAPKBP1, ABHD15, INTS1, CARD19,
RAPGEF1, EIF5A, NAB2, CDKN2A, PACS2, LMF2, LEMD2, RBM42, PLEKHG4, POLD1, PACSIN3, MYH9, TRIM65, SBK3, RAB11B, PPP2R5B, TMUB1, SH3BP1, XYLT2, TPGS1, FOXD1, RAB34, TAOK2, MVD, VPS9D1,
CHST3, EPS8L2, RGS19, MAP3K11, SPNS1, PIGQ, RHBDF2, NUBP2, ATXN2L, FBXW5, RASSF7, LRP5, TAGLN2, GALNT2, RP11-178C3.8, TRIM47, C11orf68, RIC8A, LAMA5, GNA11, POFUT2, EGLN2, ZGPAT, CLPTM1, SLC66A2,
SYCE1L, ZNF48, HNRNPUL1, NAGS, HPCAL1, CADM4, SCRIB, EIF3C, TRAF2, LIME1, FURIN, KIFC3, KMT5C, GRN, CTU2, NXN, MACROH2A2, EHD1, ITPKA, BAP1, SBNO2, RARA, HMGA1, VAT1, RP11-958N24.1

Transcription factor: FBXL19 (F-box and leucine rich repeat protein 19)
